Organism: Homo sapiens
Source: ChEA3 tissue library, upper GI
Content: genes co-expressed with the factor in samples of this tissue

Co-expressed genes (300):
TRIM60P14, RPSAP74, FAM86LP, KRR1P1, NEK9, RP11-654E17.2, MTATP6P27, APOOP5, BRINP2, SELENOV, CTD-2235C13.1, RP11-481K9.4, FTH1P1, RPL23AP97, CBX1P2, NDUFA3P3, RP11-452K12.6, CHEK1, AC069154.4, AP002381.2, ITPRID1, RHEBP2, WTAPP1, IL1RAPL2, RPL29P14,
CTB-1048E9.7, MPPED1, CNST, RPL10AP5, NKD2, RP3-454G6.2, RPS24P16, RPL31P1, P4HA3, ENO1P2, RP1-232L22__A.1, PMS2P2, FHL5, NPM1P4, RP11-1036F1.1, KCNA1, C8orf48, DAOA, RPS26P11, SPDYE7P, RPL10L, SERPINB6, NF1P8, CFHR3, DHFR,
GUCA1A, RNASEL, RPL35P9, SLC25A18, RFXAP, ZNF860, EXTL1, COLEC10, ZNF887P, AC009413.2, KNTC1, MED31, RPS26P54, HACL1, KREMEN2, RIPPLY3, APOF, APOBEC2, ASF1B, RP1-22N22.1, TSPAN10, CCDC28A-AS1, RPL5P25, AL049829.1, PFN3,
KCNIP3, CFAP300, CZIB, RP11-157L10.1, DDN, EPM2A, ETV2, RP11-190C22.1, RP11-170M17.2, TMEM243, WASF4P, C5orf34, DNAJC14, MPIG6B, NAALADL1, DNAJC9, ZNF420, RP11-389O22.5, FIRRM, NXT2, USP37, E2F2, RP11-51L5.5, CENPO, DDX12P,
POMC, RPL21P3, NME9, AC013470.8, NMNAT3, GSDME, RP11-54O7.10, PAXIP1, ZNF229, METTL15P1, FTH1P23, DXO, CDC6, SLC35F1, HMGB1P1, HGF, AC243756.1, SPAG11B, CDC25A, REV1, SPATA7, MEX3B, USP21, AC021106.1, FANCM,
ADAP1, RP5-1052I5.2, RP1-95L4.4, CNNM4, CTD-2013N17.1, ISY1, ACBD6, MSH2, RP5-988G15.1, RPL35AP26, SSNA1, AGER, ATP8A2, ATRIP, CHI3L1, FAM110B, RP1-95L4.3, TAS2R14, WBP4, CNGA3, P2RY6, SLC39A3, NANOGNBP3, TYMS, PCGF1,
RP11-54D18.2, MTCYBP14, NSMAF, OSCP1, FRMD5, SNAI1, RPL29P33, IP6K1, TRMT6, RP11-767N6.2, HSPA13, CDA, TPT1P9, PPIAL4E, TCF19, NEMP1, ZNF282, NPIPA2, LMO4, RGPD3, RPL7AP60, EZH2, RP11-411B6.6, XAGE5, ISLR,
CTD-2270N23.1, ULK3, FAM186A, RAD54B, SIRPB1, TRMT10C, INTS10, PALB2, ZNF93, CDK4, TBL3, RYBP, RP11-422P24.9, NPIPB11, POLD2, RPL8P2, TOR2A, RP11-366M4.2, INCENP, CTD-2061E19.1, C3orf62, LINC02210, TK1, ZSCAN12, STK40,
YJU2, CAPN6, TOR3A, RPL10AP3, UCK1, ZIC5, SLC30A1, BCAS2, BOLA3, RASL11B, ATG12, RP11-175P13.3, RP3-461F17.3, CDC25C, ZBTB11, KCNH6, RP11-435I10.4, INKA1, AGAP5, POMGNT2, CLGN, XRCC1, FRZB, FNBP4, CLCN2,
CARF, RFC2, C22orf46P, FAM131A, ZNF654, ZNF787, ARSK, RP11-231C14.4, HMGN2P46, PHF20, CEMP1, BIN2, RRP36, H4C3, LIG1, RPS26P15, AC091633.2, TM2D2, SPDYE8, TSPAN11, DNAH8, RP11-1035H13.3, ORC1, CABLES2, PRSS55,
FAM89B, RARB, CTR9, RP11-448G4.2, TMSB15A, IGSF1, CEP131, FANCI, PFDN6, ATP5MF-PTCD1, FANCG, BAG2, AC004980.7, RSPH14, NXN, STMN1, CPN1, ENPP7P8, IKBKB, IL18RAP, EFEMP2, SLC4A7, AL365181.1, FFAR3, MED17,
DHX30, RAD54L, CHTOP, DND1P1, NIP7, FH, CENPB, PCLAF, MAP7D1, NRAS, SCN7A, CEP128, BCL7C, KIFC1, BICRAL, POLD1, TICAM2, CENPH, ZCCHC9, CDC34, RPL10P15, ECM2, RP1-302G2.5, GBP1, MRPL49

Transcription factor: ZFP69B (ZFP69 zinc finger protein B)
